Organism: Homo sapiens
Source: Enrichr library DepMap CRISPR GeneDependency CellLines 2023
Set type: genes whose CRISPR knockout reduces the fitness of a cancer cell line
Resource: https://depmap.org/

Genes (345):
WDR48, PCNP, CNN2, RGP1, MOK, MTRF1, CHTF18, UGCG, TADA2A, SCG5, LAGE3, TCF7L2, EHMT2, TMBIM4, LGALS7B, VKORC1L1, OTUB1, C2orf68, METTL15, GGN, STXBP3, PARN, HIGD2A, UBE2Z, FOXA2,
NDUFB4, PTTG1, CEP97, AGAP2, BMPR1A, PAK1, ZBTB7A, MAPK6, NEO1, MT1G, NFRKB, KIF18B, NDUFAF3, EXOC8, GLRX5, MAPKAPK5, ADSS2, SLC2A1, MRPL13, TOX4, RAB7A, OR1J1, RPRD2, SSH2, MRPL17,
THAP5, GGCX, NIPBL, MRPL30, CAD, PFAS, STRC, NDUFC1, CAB39, MYBL2, RBM34, FPGS, WAC, MRPS25, EFNA3, SLC5A3, HCFC1R1, MRPL40, SLCO4A1, RHOF, ATP7A, RMND5A, BLTP2, LLPH, ERAL1,
YTHDF2, ACHE, TSC22D2, IL12RB2, COX6B1, UMPS, NDUFV2, UBR5, CTNNB1, HNRNPA1, NDUFAF4, NDUFA2, NDUFA13, UXS1, NDUFA10, DNAJA1, NFU1, CSH2, MRPL50, SHOC2, ZC3H13, GART, PIK3CA, DHODH, ATP5ME,
C1QBP, POLE3, NUTM2A, KLF5, CHD8, IRS1, HSF1, LRRC37A2, SUZ12, EPC1, KRAS, METTL17, CPOX, OR8I2, MRPS2, MCMBP, MRPL9, MDM2, TIMMDC1, CLCC1, BRD2, MRPL16, TTC7A, HNRNPA2B1, COG2,
GON4L, C1QTNF4, SUCLG1, HOXA13, OR4N2, SLC25A10, IGF1R, SLC3A2, HARS2, NDUFS2, NDUFA6, USE1, MRPL46, CA5A, FAM185A, PYURF, PRAMEF20, COQ10B, TIPARP, OR2B2, ZNF486, TSC1, ZNF511, NDUFS1, ORC3,
MICOS10, MRPS18B, CLPX, SLC20A1, MRPL18, COA5, MSI2, CNTNAP3, ASCC3, YME1L1, MRPL23, NAMPT, NDUFV1, B3GAT3, SPATA31A7, CXXC1, CNPY2, FARS2, CARM1, COMT, NDUFB8, UFL1, VTI1B, NDUFS3, EXTL3,
UQCR11, TADA3, NDUFA8, CAMLG, USP32, CS, TEFM, OR1E2, SDHAF2, HNF1A, PIK3R4, KRTAP5-1, RAB6A, CCDC12, CYP4F11, RHBDF1, ARHGAP9, MIP, LGALS9B, IREB2, SDHAF1, RAB10, ZC3H3, SINHCAF, PRORP,
COX10, MRPL22, SELENOH, HAPSTR1, GRSF1, EIF3L, BAZ1B, RPRD1B, TRIM9, YPEL1, COX5B, COX6C, ATP5PO, UFC1, HNRNPA1L2, OR4C46, UBA5, TMEM167A, COX15, PTMS, CNOT2, CR1L, OR8A1, KBTBD2, IPO5,
ADRM1, H1-2, VPS54, USP18, ZNF658, KNTC1, B3GNT2, SHC1, USP17L13, NPB, MZT2B, OR4K1, KRTAP5-3, CEMP1, CHCHD5, MRPS28, MRPS35, IMPDH2, MED7, PHF12, SLC4A5, ANKRD11, TLCD1, AARS2, ARPC2,
SDHB, UQCR10, UAP1, FCHO2, HSD17B10, CXCL1, PTBP1, UBA6, CDCA3, CHTF8, GOLGA6L6, VPS52, NRAS, EGFR, TRMT10C, UFM1, LDLR, UQCRQ, CD276, NDUFB2, DUXA, OR7G2, UQCRB, UGT2B11, RICTOR,
AURKAIP1, TFAP4, DAZAP1, RARS2, JMJD6, KRTAP19-3, ARID2, MRPL58, DRG1, NDUFA1, KAT7, THOC6, NDUFB5, PIGH, FAF2, TMEM165, STX4, EIPR1, KMT2B, MRPL3, TSC2, MARCHF9, LIAS, SAP130, MTMR6,
PIAS1, TMCO6, ABRAXAS1, VMA21, LENG8, OTUD5, PPM1D, MRPS9, LCE3A, QRSL1, SLC25A5, GATA6, VEZF1, CAPN15, ISCA1, B3GNT5, SLC4A7, NDUFB6, FAM50A, TRIP13, WASHC2C, H3C4, ATP6V0E1, SAMD4B, TSLIG3C,
SYNCRIP, PTDSS1, PDE12, SERF2, DROSHA, COIL, BARD1, CDK6, BCS1L, CD46, LYRM2, CYC1, GOLGA8N, STAG2, GOLGA8R, JTB, BCL9L, COCH, MRPL54, OR5L2

Gene set: SNU-719
